Disease: pontocerebellar hypoplasia type 2E
Species: Caenorhabditis elegans
Database: Alliance of Genome Resources disease annotations
Description: A pontocerebellar hypoplasia that is characterized by profoundly impaired intellectual development, progressive microcephaly, spasticity, and early-onset epilepsy that has material basis in compound heterozygous mutation in the VPS53 gene on chromosome 17p13.
Identifier: DOID:0060271
Synonyms: PCH2E
Parent terms: is a autosomal recessive disease; is a pontocerebellar hypoplasia type 2
Evidence codes: IEA electronic annotation

Associated genes (1):
- vps-53 (Vacuolar protein sorting-associated protein 53 homolog): implicated via orthology, IEA based on VPS53 (Hsa), VPS53 (Sce)
